microRNA: gga-miR-12290-3p
Species: Gallus gallus
Database: miRDB v6.0
Method: targets predicted by MirTarget, scored from 50 to 100; a score above 80 is most likely real

Predicted targets, score 80 to 90 (11):
DDI2, MAP1S, MEX3D, NCOR1, PPM1M, SPATA22, STK11IP, TTC39A, UTS2RL1, VSX2, ZNF512B

Predicted targets, score 90 to 100 (2):
- C5AR1 (complement C5a receptor 1)
- NR4A1 (nuclear receptor subfamily 4 group A member 1)

Transcript models since retired from RefSeq, score 80 or more (9):
NM_001030913 XM_015273944 XM_015273946 XM_015273947 XM_015273948 XM_015273950 XM_015273951 XM_015297292 XM_015299519
